Organism: Aspergillus nidulans FGSC A4
Source: Gene Ontology annotations
Aspect: biological process
Evidence codes: IEA electronic annotation

Genes annotated directly (1):
- hxkA: involved in, IEA

Further genes annotated to more specific terms (40):
acuF, ams1, ANIA_00194, ANIA_00774, ANIA_00942, ANIA_01349, ANIA_02180, ANIA_02583, ANIA_02638, ANIA_02666, ANIA_02875, ANIA_02951, ANIA_03059, ANIA_03112, ANIA_03184, ANIA_03432, ANIA_03700, ANIA_04255, ANIA_04336, ANIA_04462, ANIA_04727, ANIA_04957, ANIA_05843, ANIA_05908, ANIA_06037,
ANIA_06182, ANIA_08109, ANIA_08552, ANIA_10054, ANIA_10550, ANIA_10844, fbp1, gpdA, gsdA, lacA, lacB, pgkA, sec53, tpiA, xdhA

GO term: hexose metabolic process
The chemical reactions and pathways involving a hexose, any monosaccharide with a chain of six carbon atoms in the molecule.
Identifier: GO:0019318
Synonyms: hexose metabolism
Parent terms: is a monosaccharide metabolic process
Child terms with annotated genes: fructose metabolic process (9); glucose metabolic process (20); galactose metabolic process (12); mannose metabolic process (6); hexose biosynthetic process (18); hexose catabolic process (11)
